Organism: Caenorhabditis elegans
Source: WormEnrichr library Coexpression Predicted GO Molecular Function 2018
Set type: genes predicted for the term from their co-expression with genes already linked to it

Genes (171):
chs-1, tbck-1, mtk-1, sart-3, rpn-2, ego-1, sep-1, depd-5, rcor-1, apc-17, rad-50, nte-1, tag-77, rrf-2, gcn-2, marc-6, nmy-2, par-4, sel-5, aak-1, aap-1, mdt-17, osm-3, F22G12.4, met-2,
psme-4, dog-1, plx-1, smgl-2, dhc-1, glo-2, pold-1, phkb-1, prp-8, F46F11.1, gei-17, cdk-11.1, ssl-1, ubr-4, ipla-3, xpf-1, mre-11, pifk-1A, ddb-1, taf-1, sin-3, taf-6.2, clh-6, F52C6.3, lars-1,
let-716, Y54E10A.11, rin-1, gpa-16, K12D12.5, mtg-1, cyk-3, ubr-1, phkg-1, apc-1, Y57A10A.31, trr-1, him-1, nhl-2, pik-1, npp-14, lat-1, npp-10, polq-1, kin-4, cmtr-1, rme-2, cyld-1, mtm-6, rtel-1,
toe-1, puf-8, kdin-1, msh-6, ced-7, wago-1, nfi-1, atl-1, hmp-2, hgap-2, znfx-1, athp-2, ani-2, vps-35, ima-2, parg-1, rrf-3, T04C9.1, pole-1, helq-1, clr-1, ikke-1, gla-3, Y92H12BM.1, cpsf-1,
nfx-1, msh-5, let-363, daf-2, zyg-9, lex-1, daf-15, lin-45, zyg-11, parp-1, tat-3, tbcd-1, lin-41, pod-1, eel-1, rde-1, wrn-1, xpd-1, ocrl-1, npp-9, ppk-3, fcho-1, ythc-2, rme-6, scc-3,
cku-70, fbxl-3, F23H11.2, uba-1, vps-15, atm-1, vab-1, vps-51, dna-2, srgp-1, phka-1, dcr-1, fzo-1, pms-2, pgap-1, vps-54, hira-1, mut-7, mrp-7, cua-1, rgr-1, cep-1, smg-1, klp-19, nprt-1,
ptc-1, rpc-1, ZK524.4, par-3, T16G12.6, clk-2, alkb-8, unc-71, mrp-4, dhhc-8, tbc-9, ama-1, Y73B6BL.29, glp-1, vps-16, drp-1, rskn-1, gop-1, vha-7, msh-2, pmr-1

Gene list: phosphatidylinositol bisphosphate binding (GO:1902936)
